Curated Gene Ontology annotations of one organism
Evidence codes: IDA direct assay

organic phosphonate catabolic process (biological process, GO:0019700)
- tmpA ([2-(trimethylamino)ethyl]phosphonate dioxygenase): involved in, IDA PMID:30789718
- tmpB ([1-hydroxy-2-(trimethylamino)ethyl]phosphonate dioxygenase (glycine-betaine-forming)): involved in, IDA PMID:30789718

Organism: Leisingera caerulea
